GO term: regulation of response to oxidative stress
Species: Bos taurus
Database: Gene Ontology annotations
Description: Any process that modulates the frequency, rate or extent of response to oxidative stress.
Identifier: GO:1902882
Parent terms: is a regulation of response to stress
Regulates: regulates response to oxidative stress
Child terms with annotated genes: regulation of cellular response to oxidative stress (6); regulation of response to reactive oxygen species (5); negative regulation of response to oxidative stress (2); positive regulation of response to oxidative stress (1)
Aspect: biological process
Evidence codes: IEA electronic annotation

Genes annotated directly (2):
- STOX1 (storkhead box 1): involved in, IEA
- MACROH2A1 (macroH2A.1 histone): involved in, IEA

Further genes annotated to more specific terms (12):
- MAPKAP1 (MAPK associated protein 1)
- ALOX5 (arachidonate 5-lipoxygenase)
- NFE2L2 (NFE2 like bZIP transcription factor 2)
- SESN2 (sestrin 2)
- AIFM2 (AIF family member 2)
- SELENON (selenoprotein N)
- ATP7A (ATPase copper transporting alpha)
- USP25 (ubiquitin specific peptidase 25)
- GGT7 (gamma-glutamyltransferase 7)
- SESN3 (sestrin 3)
- SLC25A14 (solute carrier family 25 member 14)
- SESN1 (sestrin 1)
